hyp1
Caenorhabditis briggsae, WormBase anatomy annotations

Cylindrical hypodermal syncytium in head

Identifier: WBbt:0004694
Parent terms: is a hypodermal cell; is a syncytium; part of anterior hypodermis

Genes expressed here (1):
- Cbr-catp-1 (Protein CBR-CATP-1): WBPaper00029059
